GO term: RNA metabolic process
Species: Candida dubliniensis CD36
Database: Gene Ontology annotations
Description: The cellular chemical reactions and pathways involving RNA, ribonucleic acid, one of the two main type of nucleic acid, consisting of a long, unbranched macromolecule formed from ribonucleotides joined in 3',5'-phosphodiester linkage.
Identifier: GO:0016070
Synonyms: RNA metabolism
Parent terms: is a nucleic acid metabolic process
Child terms with annotated genes: mitochondrial RNA metabolic process (4); tRNA metabolic process (71); RNA catabolic process (21); RNA modification (33); mRNA metabolic process (48); rRNA metabolic process (27); RNA biosynthetic process (236)
Aspect: biological process
Evidence codes: IEA electronic annotation

Genes annotated directly (3):
- CD36_87570 (uncharacterized protein): acts upstream of or within, IEA
- GCR3 (Gcr3p): acts upstream of or within, IEA
- RNH35 (ribonuclease H2 catalytic subunit): acts upstream of or within, IEA

Further genes annotated to more specific terms (294):
ABP140, ALA1, ARO80, ASG1, BRF1, BUD21, CAT8, CD36_01400, CD36_01460, CD36_01700, CD36_03160, CD36_03170, CD36_03570, CD36_03790, CD36_04540, CD36_04720, CD36_04970, CD36_05400, CD36_06280, CD36_07050, CD36_07670, CD36_08860, CD36_09220, CD36_09520, CD36_09950,
CD36_10210, CD36_10240, CD36_10400, CD36_10470, CD36_10580, CD36_11150, CD36_11480, CD36_11570, CD36_11670, CD36_11750, CD36_11790, CD36_11810, CD36_11850, CD36_11930, CD36_12000, CD36_12110, CD36_13300, CD36_15180, CD36_15760, CD36_15980, CD36_16350, CD36_16650, CD36_16700, CD36_16930, CD36_17060,
CD36_17100, CD36_17170, CD36_17420, CD36_17600, CD36_17770, CD36_18520, CD36_19090, CD36_19380, CD36_19430, CD36_20110, CD36_20330, CD36_20690, CD36_20840, CD36_20950, CD36_21090, CD36_21470, CD36_21630, CD36_23320, CD36_23600, CD36_25730, CD36_25770, CD36_26050, CD36_26120, CD36_26430, CD36_26930,
CD36_26940, CD36_27960, CD36_28180, CD36_28230, CD36_28330, CD36_28510, CD36_28550, CD36_28860, CD36_29190, CD36_29400, CD36_29480, CD36_29570, CD36_29640, CD36_29650, CD36_30900, CD36_30910, CD36_31920, CD36_32380, CD36_34950, CD36_35563, CD36_40790, CD36_40920, CD36_41270, CD36_41500, CD36_41800,
CD36_41980, CD36_42900, CD36_42990, CD36_43290, CD36_43570, CD36_43750, CD36_44210, CD36_44450, CD36_44920, CD36_45240, CD36_45730, CD36_45900, CD36_46530, CD36_50750, CD36_51020, CD36_51490, CD36_51790, CD36_52390, CD36_52530, CD36_52900, CD36_53560, CD36_54250, CD36_54510, CD36_54590, CD36_60340,
CD36_61150, CD36_61330, CD36_62480, CD36_62560, CD36_63850, CD36_65350, CD36_65420, CD36_70340, CD36_70460, CD36_71070, CD36_71980, CD36_72130, CD36_72250, CD36_73050, CD36_73280, CD36_73300, CD36_73530, CD36_80120, CD36_80380, CD36_81010, CD36_81180, CD36_82740, CD36_82830, CD36_83280, CD36_83820,
CD36_83920, CD36_86080, CD36_86790, CD36_87310, CD36_87390, CDC60, CDL1, CGT1, CSI2, CTA4, CTA7, CTF1, DAL81, DBR1, DCP2, DCR1, DED81, DIM1, DPS1-1, DUS4, ELA1, ELP3, ESS1, FGR17, FGR27,
FRS2, FYV5, GAR1, GCN5, GLN4, GRS1, GUS1, HIR1, ILS1, IRE1, KRS1, LAS1, LHP1, MED19, MES1, MPP10, MRPL3, MRR1, MRR2, MSF1, MSK1, MSM1, MST1, MSW1, MTO1,
NAM2, NCS2, NOP10, PAN3, PAPalpha, PET127, PIF1, POP4, PPR1, PRP3, PRP39, PRP42, PRP45, PRP8, PRS, PUS4, PUS7, PUT3, PZF1, RAT1, RCL1, ROB1, RPA12, RPA135, RPA190,
RPA34, RPB11, RPB4, RPB7, RPB8, RPC10, RPC11, RPC19, RPC31, RPC40, RPC53, RPF1, RPF2, RPO21, RPO26, RPO41, RPP1, RPR2, RPS28B, RRN11, RRP15, RRP6, SEF1, SEN15, SEN2,
SES1, SKI2, SKI3, SLU7, SMD2, SMD3, SNM1, SNP3, SPB1, SPL1, SPT5, SPT6, SSF1, SSU72, STB5, SUA71, SUA72, SUC1, SUV3, TAC1, TAF4, TAF60, TBP1, TEA1, TFA1,
TFC4, THS1, TRM1, TRM2, TRY2, TYS1, UTP13, UTP18, VAS1, WRS1, ZCF10, ZCF13, ZCF15, ZCF24, ZCF25, ZCF26, ZCF29, ZCF35, ZCF38
